GO term: regulation of synaptic vesicle endocytosis
Species: Drosophila melanogaster
Database: Gene Ontology annotations
Description: Any process that modulates the frequency, rate or extent of synaptic vesicle endocytosis.
Identifier: GO:1900242
Parent terms: is a regulation of endocytosis; is a regulation of synaptic vesicle recycling
Regulates: regulates synaptic vesicle endocytosis
Child terms with annotated genes: positive regulation of synaptic vesicle endocytosis (3)
Aspect: biological process
Evidence codes: IDA direct assay; IMP mutant phenotype

Genes annotated directly (6):
- brat (brain tumor): involved in, IMP PMID:23884941
- Lrrk (Leucine-rich repeat kinase): involved in, IMP PMID:22998870
- stnB (stoned B): involved in, IMP PMID:18436388
- tweek (tweek): involved in, IDA (occurs in neuromuscular junction) PMID:19640479; IMP (occurs in neuromuscular junction) PMID:19640479
- Vps29 (Vacuolar protein sorting 29): involved in, IDA (occurs in neuromuscular junction) PMID:32286230; IMP (occurs in neuromuscular junction) PMID:32286230
- Vps35 (Vacuolar protein sorting 35): involved in, IDA (occurs in neuromuscular junction) PMID:28482024; IDA (occurs in dopaminergic synapse) PMID:28482024; IMP (occurs in neuromuscular junction) PMID:28482024; IMP (occurs in dopaminergic synapse) PMID:28482024

Further genes annotated to more specific terms (3):
- CASK (CASK)
- mnb (minibrain)
- Ppt1 (Palmitoyl-protein thioesterase 1)
